Thoracic kyphosis
Homo sapiens, Enrichr library DisGeNET

Set type: genes associated with a disease
Resource: https://www.disgenet.org

Genes (10):
- XYLT2 (xylosyltransferase 2)
- COL2A1 (collagen type II alpha 1 chain)
- DYM (dymeclin)
- SRD5A3 (steroid 5 alpha-reductase 3)
- SMARCAL1 (SNF2 related chromatin remodeling annealing helicase 1)
- PHF8 (PHD finger protein 8)
- ALDH3A2 (aldehyde dehydrogenase 3 family member A2)
- WDR81 (WD repeat domain 81)
- ANKRD11 (ankyrin repeat domain 11)
- TRAPPC2 (trafficking protein particle complex subunit 2)
